Disease: spinocerebellar ataxia with axonal neuropathy 1
Species: Saccharomyces cerevisiae S288C
Database: Alliance of Genome Resources disease annotations
Description: A nervous system disease characterized by autosomal recessive inheritance of spinocerebellar ataxia and peripheral neuropathy that has material basis in homozygosity for a mutation in the TDP1 gene on chromosome 14q32.11.
Identifier: DOID:0090115
Synonyms: autosomal recessive spinocerebellar ataxia with axonal neuropathy 1; SCAN1; spinocerebellar ataxia type 1 with axonal neuropathy; TDP1-RELATED CONDITION
Parent terms: is a Autosomal Recessive Spinocerebellar Ataxia with Axonal Neuropathy
Evidence codes: IDA direct assay; IEA electronic annotation; IMP mutant phenotype; ISS sequence or structural similarity

Associated genes (1):
- TDP1 (tyrosyl-DNA phosphodiesterase 1): implicated via orthology, IEA based on TDP1 (Hsa), Tdp1 (Dme), Tdp1 (Mmu) | implicated, IDA PMID:29523818; IMP PMID:17707402; ISS based on TDP1 (Hsa) PMID:29523818; 2 more
